Gene set: HP_SMALL_CEREBRAL_CORTEX
Species: Homo sapiens
Database: MSigDB 2026.2.Hs, Human Phenotype Ontology
Description: Small cerebral cortex. Reduced size of the cerebral cortex. [https://orcid.org/0000-0002-0736-9199]
Exact source: HP:0002472

Members (8):
ASPM, CDK13, CDK5RAP2, CPAP, KIF14, MCPH1, TCF4, ZNF335
